Candidatus Pelagibacter ubique HTCC1002: curated Gene Ontology annotations
Source: UniProt-GOA
Evidence codes: EXP inferred from experiment

trimethylamine monooxygenase activity (molecular function, GO:0034899)
- tmm (Trimethylamine monooxygenase): enables, EXP PMID:22006322
